# CDK5 (cyclin dependent kinase 5)

Organism: Homo sapiens
Source: KEA3, PhosD.All library
Content: substrates predicted by PhosD

Predicted substrates (2839):
AAK1, ABCB1, ABCB10, ABCB7, ABCE1, ABCF1, ABCG1, ABI1, ABI3, ABI3BP, ABL1, ABL2, ABLIM1, ABR, ACACA, ACACB, ACAD10, ACAD11, ACAP1, ACBD3, ACBD4, ACBD6, ACIN1, ACKR2, ACLY,
ACTN1, ACTN2, ACTN4, ACVR1B, ACVR2A, ADAP2, ADAR, ADD1, ADD2, ADD3, ADNP, ADNP2, ADRA1B, ADRB2, AEBP2, AFAP1, AFAP1L2, AFDN, AFG3L2, AGAP1, AGER, AHI1, AHNAK, AHR, AHRR,
AIF1L, AIMP1, AIMP2, AIRE, AJUBA, AKAP8, AKT1, AKT2, AKTIP, ALK, ALX4, ALYREF, AMBP, AMFR, AMPH, ANAPC10, ANK2, ANK3, ANKRA2, ANKRD10, ANKRD11, ANKRD13A, ANKRD2, ANKRD28, ANKRD39,
ANKRD40, ANKRD45, ANKRD46, ANKRD50, ANKS1B, ANKS4B, ANKZF1, AP1B1, AP2A1, AP2A2, AP2B1, AP3B2, AP3D1, AP4E1, APBA1, APBA2, APBA3, APBB1, APBB2, APBB3, APC, APC2, API5, APIP, APLF,
APLP1, APLP2, APP, APPBP2, APPL1, APTX, AR, ARAF, ARAP1, AREL1, ARF1, ARF3, ARF4, ARF5, ARF6, ARFRP1, ARHGAP10, ARHGAP24, ARHGAP25, ARHGAP26, ARHGAP32, ARHGAP9, ARHGDIA, ARHGDIB, ARHGEF11,
ARHGEF17, ARHGEF2, ARHGEF40, ARHGEF5, ARHGEF6, ARHGEF7, ARID1A, ARIH1, ARIH2, ARL1, ARL3, ARL4C, ARL4D, ARL5A, ARL5B, ARL8B, ARMC1, ARMC6, ARMC7, ARMC8, ARMC9, ARMCX2, ARMCX3, ARNT, ARNT2,
ARR3, ARRB1, ARRB2, ARRDC1, ASAP1, ASAP2, ASB13, ASB14, ASB15, ASB16, ASB17, ASB2, ASB3, ASB6, ASB9, ASCC2, ASCC3, ASMTL, ASPH, ASS1, ATAD1, ATAD2, ATAD3A, ATAD3B, ATF2,
ATF7IP, ATM, ATP5F1B, ATP6V1H, ATR, ATXN10, AURKA, AURKB, AXL, BACH1, BAG1, BAG3, BAG6, BAIAP2, BAIAP2L1, BARD1, BARX2, BAZ1A, BAZ2A, BAZ2B, BBX, BCAR1, BCAR3, BCL11A, BCL11B,
BCL3, BCL6, BCOR, BCORL1, BCR, BET1L, BIN1, BIRC2, BIRC3, BIRC6, BIRC7, BLK, BLM, BLNK, BMAL1, BMAL2, BMI1, BMX, BOC, BPTF, BRAF, BRAP, BRAT1, BRCA1, BRD1,
BRD2, BRD3, BRD4, BRD7, BRD8, BRF1, BRIP1, BRIX1, BRPF3, BRWD1, BSG, BSPRY, BTAF1, BTBD2, BTBD3, BTK, BUB1B, BZW2, C1orf87, C2CD2, C2CD5, CAB39, CABIN1, CABLES1, CABLES2,
CACNB1, CAD, CADPS, CADPS2, CALML3, CALU, CAMK1, CAMK1D, CAMK2A, CAMK2B, CAMK2D, CAMK2G, CAMK4, CAMKK1, CAMKK2, CAMKV, CAMTA2, CAND1, CAPN1, CAPN2, CAPN3, CAPN6, CAPNS1, CAPNS2, CAPSL,
CARS1, CASD1, CASK, CASZ1, CBFA2T2, CBL, CBLB, CBLC, CBLL1, CCAR1, CCDC33, CCIN, CCNA1, CCNA2, CCNB1, CCNB3, CCND1, CCND2, CCND3, CCNE1, CCNG1, CCNH, CCNJ, CCNK, CCNL1,
CCNT1, CCNT2, CCNY, CCR1, CCR3, CD19, CD2AP, CD300LF, CD33, CD3D, CD3G, CD4, CD47, CD58, CD79A, CD79B, CD8B, CDC14B, CDC16, CDC23, CDC27, CDC34, CDC42, CDC42EP4, CDC42SE1,
CDC42SE2, CDC5L, CDC6, CDC7, CDK1, CDK11A, CDK11B, CDK12, CDK16, CDK17, CDK18, CDK2, CDK3, CDK4, CDK5, CDK5R1, CDK5R2, CDK6, CDK7, CDK8, CDK9, CDKL2, CDKL3, CDKN2A, CDKN2B,
CDKN2C, CDKN2D, CDON, CEACAM1, CEACAM3, CEBPZ, CELF1, CELF2, CELF4, CENPB, CEP120, CEP164, CEP170, CERK, CFTR, CHD1, CHD1L, CHD3, CHD4, CHD5, CHD7, CHD8, CHD9, CHEK1, CHEK2,
CHKA, CHN1, CHP1, CHRM2, CHTF18, CHUK, CIB1, CILK1, CIP2A, CIRBP, CIT, CKAP5, CLASP1, CLASP2, CLIC3, CLIC4, CLIC5, CLIC6, CLIP4, CLK3, CLOCK, CLPX, CLTC, CNKSR1, CNOT4,
CNOT9, CNTN1, CNTN2, CNTN3, CNTN4, CNTNAP1, COASY, COL14A1, COP1, COPB1, COPB2, COPG1, COPG2, COPS2, COPS3, COPS4, CPEB1, CPNE1, CPNE3, CPNE4, CPNE7, CPNE8, CPS1, CPSF6, CPSF7,
CRACR2B, CREBBP, CRIP2, CRK, CRKL, CRLF3, CRMP1, CRNKL1, CRTAP, CRX, CRY1, CSDE1, CSE1L, CSF1R, CSF2RB, CSK, CSNK1A1, CSNK1A1L, CSNK1D, CSNK1E, CSNK1G1, CSNK1G2, CSNK1G3, CSNK2A1, CSNK2A2,
CSRP1, CSTF2, CSTF3, CTCF, CTDP1, CTIF, CTNNB1, CTNND1, CTNND2, CTR9, CTTN, CTTNBP2, CUL1, CUL2, CUL3, CUL4A, CUL4B, CUL5, CUL7, CUL9, CWC22, CXADR, CXCR4, CXXC1, CXXC5,
CYB5R1, CYB5R3, DAAM1, DAB1, DAB2, DAB2IP, DAG1, DAPK1, DAPK2, DAPK3, DAPP1, DARS1, DAXX, DAZAP1, DBF4, DBNL, DCAF1, DCBLD2, DCC, DCLK1, DCLK3, DCUN1D1, DCUN1D2, DDHD2, DDR2,
DDRGK1, DDX1, DDX10, DDX17, DDX18, DDX19B, DDX20, DDX23, DDX24, DDX31, DDX39B, DDX3X, DDX3Y, DDX4, DDX42, DDX43, DDX46, DDX47, DDX5, DDX54, DDX55, DEAF1, DEF6, DEPDC1, DEPTOR,
DGCR8, DGKA, DGKI, DGKZ, DHX15, DHX16, DHX33, DHX36, DHX37, DHX58, DHX8, DHX9, DIAPH1, DIAPH2, DIAPH3, DIDO1, DIP2B, DIRAS1, DIRAS3, DLG1, DLG2, DLG3, DLG4, DLG5, DLX1,
DLX2, DMAP1, DMC1, DMD, DMTF1, DNAAF5, DNAJC21, DNAJC7, DNM1, DNM1L, DNM2, DNMBP, DNMT1, DNMT3A, DNMT3B, DOCK1, DOCK11, DOCK3, DOCK4, DOCK8, DOCK9, DOK1, DOK2, DOK4, DPYSL2,
DRD2, DRP2, DTX3L, DUS3L, DUSP10, DUSP11, DUSP12, DUSP15, DUSP16, DUSP19, DUSP21, DUSP26, DUSP28, DUSP3, DUSP5, DUSP7, DVL1, DVL2, DVL3, DYNC1H1, DYRK1A, DYRK1B, DYRK2, DZANK1, DZIP1L,
DZIP3, E2F1, E2F2, E2F3, E2F4, E2F5, E2F6, E2F8, EBF4, EBI3, ECI2, ECT2, EDNRA, EDNRB, EEF1B2, EEF1E1, EEF1G, EEF2, EEF2K, EEPD1, EFCAB14, EFCAB6, EFHD2, EFR3A, EFS,
EFTUD2, EGFR, EGLN1, EGR1, EGR2, EHMT1, EHMT2, EIF1AD, EIF1AX, EIF2AK2, EIF2AK4, EIF2B5, EIF2D, EIF2S1, EIF3A, EIF3B, EIF3C, EIF3E, EIF3G, EIF3K, EIF3L, EIF3M, EIF4A1, EIF4A2, EIF4A3,
EIF4B, EIF4G1, EIF5, EIF5A, EIF5A2, EIF5B, ELAVL1, ELAVL2, ELAVL3, ELF2, ELK1, ELK3, ELK4, ELOB, ELOC, ENAH, EP300, EP400, EPAS1, EPB41, EPB41L1, EPB41L2, EPB41L3, EPB41L4A, EPB41L4B,
EPB41L5, EPHA2, EPHA3, EPHA4, EPHA5, EPHA8, EPHB1, EPHB2, EPHB4, EPOR, EPRS1, EPS15, EPS8, EPS8L2, ERBB2, ERBB3, ERBB4, ERBIN, ERCC3, ERCC6, ERCC6L, ERG, ERLIN2, ESR1, ESR2,
ESRP2, ESRRA, ESRRB, ESRRG, ESYT1, ETFA, ETFB, ETNK2, ETS1, ETS2, ETV3, ETV5, ETV6, EVL, EWSR1, EXOC2, EXOC8, EXOSC1, EZH2, EZR, F11R, F12, F3, F8A1, FAF2,
FANCG, FANCL, FANCM, FARP1, FARP2, FAU, FBXO27, FBXO42, FBXO6, FCGR1A, FCGR2B, FCGR2C, FCGR3A, FCHO1, FCHSD2, FEM1A, FEM1B, FEM1C, FER, FERMT2, FERMT3, FES, FGD1, FGFR1, FGFR2,
FGFR3, FGFR4, FGR, FHL1, FHL2, FHL3, FICD, FIS1, FKBP14, FKBP4, FKBP5, FKBP8, FKBP9, FKBPL, FLG, FLI1, FLNA, FLNC, FLOT1, FLOT2, FLRT3, FLT1, FLT3, FMNL1, FMNL2,
FMNL3, FN1, FN3KRP, FNBP1, FNBP4, FNDC3A, FNDC3B, FOXA1, FOXC1, FOXG1, FOXH1, FOXI1, FOXJ2, FOXJ3, FOXL2, FOXN2, FOXN3, FOXO1, FOXO3, FOXO4, FOXP1, FOXS1, FRMD8, FRMPD4, FRS2,
FSD1, FSD1L, FSHR, FURIN, FUS, FYB1, FYCO1, FYN, G3BP1, G3BP2, GAB1, GAB2, GAB3, GABPA, GAK, GART, GATA1, GATA2, GATA3, GATA4, GATAD2A, GBE1, GCA, GCN1, GFI1,
GHR, GIPC1, GIT1, GIT2, GLB1L, GLI1, GLIS2, GMCL1, GNPTAB, GOPC, GORASP2, GPANK1, GPATCH8, GPD2, GPR12, GPR183, GPR22, GPR37, GPRASP2, GPRASP3, GPS1, GRAP2, GRB10, GRB2, GRB7,
GRIP1, GRK2, GRK5, GSK3A, GSK3B, GSS, GSTA1, GSTA3, GSTM4, GSTO1, GTF2B, GTF2E1, GTF2E2, GTF2F1, GTF2F2, GTF2H1, GTF2H2, GTF3C3, GTPBP4, GUCY2C, GZMB, GZMM, H1-0, H1-1, H1-2,
H1-5, HAPLN1, HAVCR2, HBP1, HCFC1, HCK, HCLS1, HDAC1, HDAC2, HDAC3, HDAC4, HDAC5, HDAC6, HDAC7, HDAC8, HDAC9, HEATR1, HEATR3, HEATR5B, HECTD3, HECW1, HECW2, HELLS, HELQ, HERC2,
HERPUD1, HERPUD2, HES1, HES6, HGH1, HGS, HHEX, HIC1, HIC2, HIF1A, HIF3A, HINFP, HIP1, HIP1R, HIPK1, HIPK2, HIPK3, HLA-A, HLA-B, HLTF, HMBOX1, HMG20A, HMG20B, HMGB1, HMGB2,
HMGB4, HNF1A, HNF4A, HNF4G, HNRNPA0, HNRNPA1, HNRNPA2B1, HNRNPA3, HNRNPAB, HNRNPC, HNRNPCL1, HNRNPD, HNRNPDL, HNRNPF, HNRNPH1, HNRNPH2, HNRNPH3, HNRNPL, HNRNPLL, HNRNPM, HNRNPR, HOMER1, HOMER2, HOMER3, HOPX,
HOXA10, HOXA11, HOXA3, HOXA5, HOXA9, HOXB1, HOXB7, HOXC11, HOXC4, HOXC6, HOXC8, HP, HP1BP3, HPCA, HRAS, HS1BP3, HSF1, HSH2D, HSPBP1, HSPG2, HTATSF1, HTR2A, HTRA1, HTRA2, HTT,
HUWE1, IARS1, IARS2, IBTK, ICAM1, ICAM2, ICAM3, ID4, IFI16, IFIH1, IFIT3, IFIT5, IFNAR1, IFNAR2, IFNGR2, IFRD1, IFRD2, IFT25, IGF1R, IGF2BP1, IGF2BP2, IGF2BP3, IGSF10, IGSF6, IKBKB,
IKBKE, IKZF1, IKZF2, IKZF3, IKZF4, IL18RAP, IL1RAP, IL22RA1, IL23R, IL2RB, IL33R, IL6R, IL6ST, IL7R, ILK, ILRUN, IMP4, INA, ING1, ING2, ING3, ING4, ING5, INPP5D, INPPL1,
INSR, INTS12, IPO11, IPO13, IPO4, IPO5, IPO7, IPO9, IQGAP1, IQGAP2, IQGAP3, IQSEC2, IRAK1, IRF1, IRF2, IRF2BPL, IRF3, IRF4, IRF5, IRF7, IRF8, IRF9, IRS1, IRS2, IRS4,
IRX1, ISG15, ISL1, ITCH, ITGB1BP1, ITGB4, ITK, ITPK1, ITSN1, ITSN2, IVNS1ABP, JADE1, JADE3, JAK1, JAK2, JAK3, JUP, KALRN, KANK1, KANK2, KARS1, KAT2A, KAT2B, KAT6A, KAT7,
KATNA1, KATNAL1, KAZN, KCNA2, KCNA4, KCNA5, KCNB1, KCND3, KCNIP4, KCNJ10, KCNJ3, KCNJ5, KCNJ9, KCTD1, KCTD18, KCTD20, KCTD3, KCTD9, KDM1A, KDM2A, KDM4A, KDM5A, KDM5B, KDM5C, KDM6A,
KDM6B, KDR, KIDINS220, KIF13A, KIF13B, KIF1A, KIF1B, KIFAP3, KIN, KIR2DL3, KIT, KLC1, KLC2, KLC4, KLF11, KLF12, KLF2, KLF4, KLF5, KLF6, KLF7, KLF8, KLF9, KLHL20, KLHL24,
KLHL3, KLHL32, KLHL5, KLHL8, KLHL9, KLK2, KLK3, KLK6, KLK7, KMT2A, KMT2B, KMT2C, KMT2D, KMT2E, KMT5A, KPNA1, KPNA2, KPNA3, KPNA4, KPNA6, KPNB1, KRAS, KRIT1, KSR1, KSR2,
L1CAM, L3MBTL1, L3MBTL3, L3MBTL4, LARP1, LARP1B, LARP4, LARP4B, LARP6, LARP7, LARS1, LASP1, LATS1, LATS2, LCK, LCOR, LCP2, LDLRAP1, LEF1, LEMD3, LEPR, LGALS3BP, LGR4, LIG3, LIG4,
LIMA1, LIMCH1, LIMD1, LIMK1, LIMS1, LIMS2, LIN28B, LIN7A, LIN7C, LINGO2, LMCD1, LMO4, LMO7, LMTK1, LMTK2, LMX1B, LONP1, LONP2, LPAR3, LPCAT1, LPCAT4, LPP, LRIG1, LRPPRC, LRRK2,
LRSAM1, LTA4H, LTK, LY86, LYN, LZTR1, MAG, MAGI1, MAGI2, MAK, MALT1, MAP2K1, MAP2K3, MAP2K4, MAP2K5, MAP2K6, MAP2K7, MAP3K1, MAP3K10, MAP3K11, MAP3K12, MAP3K13, MAP3K14, MAP3K2, MAP3K20,
MAP3K3, MAP3K4, MAP3K5, MAP3K7, MAP3K8, MAP4K1, MAP4K4, MAP4K5, MAPK1, MAPK10, MAPK11, MAPK12, MAPK13, MAPK14, MAPK15, MAPK3, MAPK6, MAPK7, MAPK8, MAPK8IP1, MAPK8IP2, MAPK9, MAPKAPK2, MAPKAPK3, MAPKAPK5,
MARCHF1, MARCHF2, MARCHF3, MARCHF5, MARCHF6, MARF1, MARK3, MARS1, MARS2, MAST1, MAST2, MATK, MATR3, MAX, MBD1, MBNL1, MBNL2, MCFD2, MCM2, MCM3AP, MCM4, MCM5, MCM6, MCM7, MCPH1,
MCRS1, MCTP2, MDC1, MDM4, MDN1, MECOM, MEF2A, MEF2C, MEF2D, MEIS1, MEIS2, MEOX1, MEOX2, MET, METAP2, MEX3B, MEX3C, MEX3D, MFN1, MFN2, MGRN1, MICAL1, MICALL2, MICU1, MID1,
MIDEAS, MIER1, MIS18BP1, MITF, MKI67, MKLN1, MKNK1, MKNK2, MKRN1, MKRN2, MKRN3, MLLT10, MLLT6, MLX, MLXIP, MLXIPL, MMS19, MNAT1, MND1, MNDA, MNT, MOK, MPDZ, MPP3, MPRIP,
MPZL1, MRE11, MRPS12, MRPS15, MSI1, MSI2, MSL2, MSN, MST1, MST1R, MSX1, MSX2, MTA1, MTA2, MTA3, MTF2, MTHFSD, MTMR2, MTMR4, MTMR6, MTOR, MTPN, MTREX, MTRR, MUL1,
MX1, MXD1, MXD4, MYBBP1A, MYBPH, MYC, MYCBP2, MYCN, MYEF2, MYF6, MYL1, MYL10, MYL12A, MYL5, MYL6, MYL9, MYLK, MYLK2, MYNN, MYO16, MYO1E, MYO1F, MYO7A, MYOD1, MYOF,
MYOG, MYOT, N4BP2, NAA25, NABP1, NABP2, NACC1, NACC2, NAPA, NAPB, NAPG, NAV1, NBN, NBR1, NCAM1, NCAPD3, NCAPG, NCAPG2, NCBP1, NCBP3, NCCRP1, NCK1, NCK2, NCOA1, NCOA2,
NCOA3, NCOR1, NCOR2, NCS1, NDE1, NDEL1, NEBL, NECAB1, NECAB3, NEDD4, NEDD4L, NEDD8, NEDD9, NEFL, NEFM, NEK11, NEK2, NEK6, NEK9, NEO1, NET1, NEURL1, NEUROD2, NF1, NF2,
NFAT5, NFATC1, NFATC2, NFIA, NFIB, NFIC, NFKB1, NFKB2, NFKBIA, NFKBIB, NFKBIE, NFKBIZ, NGLY1, NHEJ1, NHERF1, NHERF2, NIFK, NIM1K, NIN, NIPBL, NISCH, NKIRAS1, NKX2-1, NKX2-3, NKX2-5,
NKX3-1, NKX3-2, NLK, NMI, NMNAT1, NMNAT2, NOC2L, NOC4L, NOM1, NOMO2, NONO, NOS1, NOS1AP, NOS2, NOS3, NOSIP, NOSTRIN, NOTCH1, NOTCH3, NOTCH4, NPHS1, NPLOC4, NPRL3, NR0B1, NR0B2,
NR1D1, NR1H2, NR1H3, NR1H4, NR1I2, NR1I3, NR2C1, NR2C2, NR2E1, NR2E3, NR2F1, NR2F2, NR2F6, NR3C1, NR3C2, NR4A1, NR4A2, NR4A3, NR5A1, NR5A2, NRAP, NRAS, NSD1, NSD2, NSD3,
NSF, NTM, NTPCR, NTRK1, NTRK2, NTRK3, NUAK1, NUAK2, NUB1, NUCB1, NUCLEOLIN, NUMB, NUMBL, NUP153, NUP50, NVL, NXF1, NXF2, NXPE3, OBI1, OBSL1, OGT, ONECUT1, OPA1, OPRM1,
OR14I1, ORC4, OSBP, OSBP2, OSBPL11, OSBPL3, OSBPL5, OSTF1, OTUB1, OTUB2, OTUD5, OTUD6B, OTUD7A, OTX2, OXSR1, P3H1, P4HA1, PA2G4, PABPC1, PABPC1L, PABPC3, PABPC4, PABPN1, PACSIN1, PACSIN2,
PACSIN3, PAK1, PAK2, PAK3, PAK4, PAK6, PALLD, PAN3, PAPSS2, PARD3, PARD3B, PARD6A, PARD6B, PARP1, PARP10, PARP12, PARP4, PASD1, PASK, PATZ1, PAX3, PAX5, PAX6, PAX7, PAX8,
PAXIP1, PBK, PBRM1, PBX1, PBX2, PCCA, PCGF2, PCGF6, PCIF1, PCSK1, PCSK7, PCYT1B, PDCD11, PDCD2, PDCD4, PDCD6, PDGFRA, PDGFRB, PDLIM1, PDLIM7, PDPK1, PDS5A, PDS5B, PDZD2, PDZD4,
PDZD8, PDZD9, PDZK1, PECAM1, PER1, PER2, PER3, PEX2, PEX5, PEX6, PGR, PHB1, PHB2, PHC1, PHF1, PHF14, PHF20, PHF20L1, PHF21A, PHF3, PHF8, PHKG2, PHLDA1, PHLDA3, PHLDB2,
PHLPP1, PHLPP2, PHRF1, PI4K2A, PI4K2B, PIAS3, PIAS4, PICK1, PIK3C3, PIK3CA, PIK3CB, PIK3R1, PIK3R2, PIK3R3, PIK3R4, PIKFYVE, PIM1, PIN1, PIP4K2C, PIP5K1A, PIP5K1C, PIP5KL1, PITHD1, PJA1, PJA2,
PKMYT1, PKN1, PKN2, PKNOX1, PKP1, PKP2, PKP3, PLA2G4A, PLA2G4D, PLAG1, PLAGL1, PLAU, PLCB3, PLCD1, PLCD4, PLCG1, PLCG2, PLCL2, PLD1, PLD2, PLD6, PLEKHA1, PLEKHA5, PLEKHF2, PLEKHG2,
PLEKHJ1, PLEKHO2, PLG, PLK1, PLK3, PLS3, PML, PNKP, POGK, POGZ, POLB, POLDIP3, POLL, POLR2G, POLR3F, POMGNT2, POT1, POU1F1, POU2F1, POU2F2, POU3F2, POU3F3, POU5F1, PPARA, PPARD,
PPARG, PPARGC1A, PPFIBP1, PPFIBP2, PPID, PPIE, PPIL2, PPP1CA, PPP1CB, PPP1CC, PPP1R10, PPP1R12A, PPP1R12C, PPP1R13B, PPP1R13L, PPP1R16A, PPP1R8, PPP1R9A, PPP1R9B, PPP2CA, PPP2CB, PPP2R1A, PPP2R1B, PPP2R3A, PPP2R3B,
PPP2R5A, PPP2R5B, PPP2R5C, PPP2R5D, PPP2R5E, PPP3CA, PPP3CB, PPP3CC, PPP3R1, PPP4C, PPP5C, PPP6C, PQBP1, PRAM1, PRDM1, PRDM16, PRDM2, PRDM4, PREX1, PREX2, PRICKLE2, PRICKLE3, PRKAA1, PRKACA, PRKCA,
PRKCB, PRKCD, PRKCE, PRKCG, PRKCH, PRKCI, PRKCQ, PRKCSH, PRKCZ, PRKD1, PRKD2, PRKD3, PRKDC, PRKG1, PRKN, PRMT2, PRMT3, PROP1, PROX1, PRP4K, PRPF19, PRPF39, PRPF40A, PRPF6, PRPH,
PRR3, PRRX1, PRRX2, PRSS2, PRSS3, PRSS33, PRTN3, PRX, PSG2, PSG9, PSMC1, PSMC2, PSMC3, PSMC3IP, PSMC4, PSMC5, PSMC6, PSMD1, PSMD10, PSMD11, PSMD12, PSMD2, PSMD3, PSMD5, PSMD6,
PSMD9, PSME4, PSPC1, PTBP1, PTBP2, PTBP3, PTGDR, PTGER2, PTGER4, PTGES2, PTK2, PTK2B, PTK6, PTK7, PTP4A1, PTP4A3, PTPN1, PTPN11, PTPN12, PTPN13, PTPN14, PTPN18, PTPN2, PTPN21, PTPN22,
PTPN23, PTPN4, PTPN6, PTPN7, PTPRA, PTPRB, PTPRE, PTPRF, PTPRG, PTPRJ, PTPRK, PTPRM, PTPRN2, PTPRO, PTPRR, PTPRT, PTPRU, PTPRZ1, PUF60, PUM1, PUM2, PVR, PXDC1, PXN, PYGO1,
QARS1, RAB10, RAB11A, RAB11B, RAB11FIP5, RAB13, RAB14, RAB18, RAB1A, RAB1B, RAB21, RAB22A, RAB25, RAB26, RAB27A, RAB28, RAB2A, RAB2B, RAB31, RAB35, RAB38, RAB39A, RAB3A, RAB3B, RAB3D,
RAB40B, RAB43, RAB4A, RAB5A, RAB5B, RAB5C, RAB6A, RAB6B, RAB7A, RAB7B, RAB8A, RAB8B, RAB9A, RABEPK, RABGAP1, RABGEF1, RABL2A, RABL2B, RABL6, RAC1, RAC2, RAC3, RAD17, RAD18, RAD23A,
RAD23B, RAD51, RAD51C, RAD54B, RAD54L, RAD54L2, RADIL, RAF1, RAI14, RALA, RALGPS1, RALY, RALYL, RAN, RANBP1, RANBP2, RANBP3, RANGAP1, RAP1A, RAP1B, RAP2A, RAP2C, RAPGEF2, RAPGEF3, RAPH1,
RARA, RARB, RARG, RARS1, RASA1, RASA3, RASGRF1, RASGRP1, RASGRP2, RASGRP3, RASL12, RAVER1, RB1, RBAK, RBBP6, RBCK1, RBFOX1, RBFOX2, RBL1, RBL2, RBM10, RBM14, RBM15, RBM17, RBM22,
RBM23, RBM25, RBM26, RBM27, RBM33, RBM39, RBM4, RBM42, RBM47, RBM48, RBM4B, RBM8A, RBMS2, RBMX, RBMX2, RBPJ, RBPJL, RBPMS, RBPMS2, RBX1, RCBTB1, RCHY1, RCN1, RCN2, RCOR1,
RCOR3, RCVRN, RDX, RECQL, RECQL4, RECQL5, REL, RELA, RELB, REPS2, RERE, REST, RET, RFC1, RFC2, RFC3, RFC4, RFC5, RFFL, RFWD3, RFX1, RFXANK, RGPD5, RGS3, RGS6,
RHEB, RHEBL1, RHOA, RHOB, RHOC, RHOF, RHOG, RHOJ, RHOQ, RHOT1, RHOT2, RHOU, RHOXF2, RHPN2, RICTOR, RIF1, RIGI, RIMBP2, RIMS2, RIMS4, RIN2, RIN3, RING1, RIOK1, RIOK2,
RIOK3, RIPK1, RIPK2, RIPK3, RIT1, RIT2, RMND5A, RMND5B, RNASEL, RNF11, RNF111, RNF115, RNF126, RNF128, RNF130, RNF138, RNF139, RNF14, RNF141, RNF144B, RNF146, RNF149, RNF181, RNF183, RNF185,
RNF2, RNF20, RNF212, RNF31, RNF32, RNF34, RNF39, RNF40, RNF41, RNF5, RNF6, RNF7, RNGTT, RNPC3, RNPS1, ROBO2, ROCK1, ROCK2, ROR1, RORC, RPA1, RPA2, RPA3, RPA4, RPAP3,
RPGRIP1L, RPH3A, RPH3AL, RPL23A, RPL8, RPS11, RPS24, RPS27A, RPS6KA1, RPS6KA2, RPS6KA4, RPS6KA5, RPS6KA6, RPS6KB1, RPS6KB2, RPS6KC1, RPTOR, RRAS, RRAS2, RREB1, RSPH14, RSPRY1, RTKN, RUNX1, RUNX1T1,
RUNX2, RUNX3, RUSC1, RUVBL1, RUVBL2, RWDD2B, RWDD4, RXRA, RXRB, RXRG, RYBP, RYK, RYR1, S100A1, S100A10, S100A11, S100A16, S100A2, S100A4, S100A6, S100A8, S100B, S100P, SACS, SAFB,
SAFB2, SALL1, SAMD1, SAMD4B, SAMHD1, SAR1A, SARS1, SART3, SASH1, SASH3, SATB1, SATB2, SAV1, SBK1, SCAF11, SCAF4, SCAND1, SCEL, SCML1, SCYL1, SCYL2, SCYL3, SDAD1, SDCBP, SDF4,
SDK1, SEMA4D, SERAC1, SETD2, SETD3, SETD7, SETDB1, SETMAR, SF3A1, SF3A2, SF3A3, SF3B1, SF3B4, SF3B6, SFPQ, SGK1, SGK2, SGK3, SGTA, SH2B2, SH2B3, SH2D1A, SH2D1B, SH2D2A, SH2D3C,
SH2D4A, SH3BP2, SH3BP4, SH3D19, SH3GL1, SH3GL2, SH3GL3, SH3GLB1, SH3KBP1, SH3PXD2A, SH3RF2, SH3YL1, SHANK1, SHANK2, SHANK3, SHB, SHC1, SHC3, SHC4, SHE, SHOX2, SHPRH, SHROOM2, SIGIRR, SIK1,
SIK2, SIM2, SIPA1L3, SIX3, SKAP1, SKAP2, SKIC2, SKP1, SLA, SLA2, SLC25A12, SLC25A13, SLC25A23, SLC25A24, SLC2A4RG, SLC4A1AP, SLX4, SMAD1, SMAD2, SMAD3, SMAD4, SMAD5, SMAD6, SMAD7, SMAD9,
SMARCA2, SMARCA4, SMARCA5, SMARCAD1, SMARCAL1, SMARCC1, SMARCC2, SMARCD1, SMARCD2, SMARCE1, SMG1, SMG7, SMPD1, SMURF1, SMURF2, SMYD2, SMYD3, SNAI1, SNAI2, SNAP23, SNAP25, SNCAIP, SNIP1, SNRNP200, SNRNP35,
SNRNP70, SNRPB2, SNTA1, SNTB1, SNTB2, SNUPN, SNX1, SNX10, SNX16, SNX17, SNX18, SNX19, SNX21, SNX27, SNX3, SNX5, SNX6, SNX9, SOCS1, SOCS6, SOCS7, SORBS1, SORBS2, SORBS3, SORL1,
SOS1, SOS2, SOX10, SOX12, SOX17, SOX2, SOX4, SOX5, SOX6, SOX7, SOX9, SP1, SP100, SP140L, SP2, SP3, SPAG6, SPAST, SPATS2, SPDEF, SPEG, SPI1, SPINT2, SPOCK1, SPOP,
SPRED1, SPRED2, SPTA1, SPTAN1, SPTBN1, SQSTM1, SRBD1, SRC, SRCAP, SREBF1, SREBF2, SREK1, SRF, SRGAP1, SRGAP2, SRGAP3, SRI, SRPK1, SRPK2, SRPK3, SRSF1, SRSF10, SRSF11, SRSF2, SRSF3,
SRSF4, SRSF5, SRSF6, SRSF7, SRSF8, SRSF9, SSB, SSBP1, SSH1, SSH2, SSH3, SSRP1, SSTR2, SSTR3, SSTR5, ST13, STAC, STAG2, STAM, STAP1, STAP2, STAT1, STAT2, STAT3, STAT4,
STAT5A, STAT5B, STAT6, STIP1, STK11, STK16, STK17B, STK24, STK25, STK26, STK33, STK35, STK38, STK38L, STK39, STK4, STK40, STN1, STOML2, STOML3, STRADB, STUB1, STX11, STX12, STX1A,
STX2, STX5, STX7, SUMO1, SUMO2, SUMO3, SUMO4, SUPT6H, SUPV3L1, SUV39H1, SUZ12, SYK, SYMPK, SYN1, SYN3, SYNCRIP, SYNJ1, SYNJ2BP, SYT1, SYT11, SYT17, SYT6, SYTL2, SYVN1, TAB2,
TAF1, TAF15, TAF2, TAF7L, TAL1, TAOK3, TAP2, TAPBP, TARDBP, TARS1, TAX1BP1, TAX1BP3, TBC1D4, TBC1D9B, TBCD, TBCK, TBK1, TBP, TBX3, TBXA2R, TC2N, TCERG1, TCF12, TCF20, TCF3,
TCF4, TCF7, TCF7L1, TCF7L2, TDP2, TEC, TEK, TERF1, TERF2IP, TES, TEX10, TEX2, TFAM, TFAP4, TFCP2, TFDP1, TFE3, TFPI, TGFB1I1, TGFBR1, TGFBR2, TGFBRAP1, TGIF1, TGIF2, TGM2,
TGM3, THRA, THRB, TIAL1, TIAM1, TIGD1, TIPARP, TJP1, TJP2, TLK1, TLK2, TLN1, TLN2, TMEM63B, TMTC4, TMUB1, TNFAIP3, TNIK, TNK2, TNPO1, TNPO2, TNPO3, TNRC6B, TNS1, TNS3,
TNS4, TOE1, TOGARAM1, TOLLIP, TOMM70, TONSL, TOPBP1, TOPORS, TOX2, TOX4, TP53, TP53BP1, TP53BP2, TP53RK, TP63, TP73, TPPP, TRA2A, TRA2B, TRAF2, TRAF3, TRAF4, TRAF6, TRAFD1, TRAIP,
TRERF1, TRIB1, TRIB2, TRIB3, TRIM16, TRIM2, TRIM21, TRIM24, TRIM25, TRIM27, TRIM28, TRIM29, TRIM32, TRIM33, TRIM37, TRIM38, TRIM39, TRIM40, TRIM41, TRIM42, TRIM44, TRIM45, TRIM46, TRIM47, TRIM55,
TRIM59, TRIM6, TRIM62, TRIM63, TRIM65, TRIM68, TRIM69, TRIM8, TRIML1, TRIOBP, TRIP10, TRIP12, TRIP13, TRIP6, TRMT1L, TRMT2A, TRPC1, TRPC6, TRPV1, TRPV4, TRRAP, TSC2, TSG101, TSHR, TSHZ1,
TSHZ2, TSHZ3, TSSK2, TSSK3, TSSK6, TTBK1, TTC27, TTC3, TTC33, TTC5, TTI1, TTI2, TTK, TTL, TTLL6, TWIST1, TWIST2, TXK, TXNIP, TXNL1, TYK2, TYRO3, TYW1, U2AF1L4, U2AF2,
U2SURP, UBA52, UBAC1, UBAP2L, UBASH3A, UBASH3B, UBB, UBD, UBE2A, UBE2B, UBE2C, UBE2D1, UBE2D2, UBE2D3, UBE2E1, UBE2E2, UBE2E3, UBE2F, UBE2G1, UBE2G2, UBE2H, UBE2I, UBE2J1, UBE2J2, UBE2K,
UBE2L3, UBE2L6, UBE2M, UBE2N, UBE2Q2, UBE2S, UBE2V1, UBE2Z, UBE4A, UBE4B, UBL4A, UBP1, UBQLN1, UBQLN2, UBQLN4, UBR1, UBR2, UBR3, UBTF, UBXN7, UFC1, UHMK1, UHRF1, UHRF2, ULK1,
ULK4, UNC119, UNC45A, UPF2, UPF3A, UPF3B, USF1, USP14, USP20, USP22, USP28, USP3, USP33, USP34, USP39, USP5, USP9X, UVRAG, VAC14, VARS1, VASP, VAV1, VAV2, VAV3, VCAM1,
VCP, VDR, VEZF1, VHL, VIM, VPS37A, VPS41, VPS4B, VRK1, VRK2, VRK3, VSIG4, VSIR, WAC, WAPL, WARS1, WARS2, WAS, WASL, WBP4, WDFY1, WDFY3, WDHD1, WEE1, WNK1,
WRN, WT1, WTIP, WWOX, WWP1, WWP2, WWTR1, XAB2, XIAP, XPO1, XPO4, XPO5, XPO6, XPO7, XPOT, XRCC1, XRCC3, XRCC4, YAP1, YBX1, YBX3, YES1, YOD1, YY1, ZAP70,
ZBTB1, ZBTB11, ZBTB14, ZBTB16, ZBTB17, ZBTB18, ZBTB2, ZBTB20, ZBTB25, ZBTB3, ZBTB32, ZBTB33, ZBTB38, ZBTB41, ZBTB43, ZBTB46, ZBTB7A, ZBTB7B, ZBTB9, ZC3H13, ZC3H15, ZC3H7A, ZC3HAV1, ZCCHC14, ZCCHC17,
ZCRB1, ZDHHC17, ZEB1, ZEB2, ZFAND5, ZFAND6, ZFC3H1, ZFHX3, ZFP36L1, ZFP57, ZFP91, ZFPM2, ZFR, ZFYVE1, ZFYVE16, ZFYVE19, ZFYVE27, ZFYVE9, ZHX1, ZHX2, ZHX3, ZIC2, ZKSCAN1, ZMAT2, ZMAT3,
ZMAT4, ZMIZ1, ZMYND11, ZMYND19, ZMYND8, ZNF10, ZNF121, ZNF133, ZNF148, ZNF17, ZNF197, ZNF2, ZNF200, ZNF211, ZNF217, ZNF22, ZNF23, ZNF230, ZNF234, ZNF24, ZNF264, ZNF281, ZNF282, ZNF318, ZNF322,
ZNF329, ZNF33B, ZNF343, ZNF35, ZNF362, ZNF365, ZNF384, ZNF385A, ZNF395, ZNF397, ZNF410, ZNF420, ZNF423, ZNF426, ZNF440, ZNF446, ZNF451, ZNF483, ZNF496, ZNF512B, ZNF521, ZNF528, ZNF529, ZNF532, ZNF543,
ZNF554, ZNF556, ZNF561, ZNF562, ZNF573, ZNF574, ZNF581, ZNF622, ZNF623, ZNF638, ZNF655, ZNF664, ZNF668, ZNF675, ZNF684, ZNF696, ZNF706, ZNF714, ZNF740, ZNF746, ZNF76, ZNF77, ZNF770, ZNF8, ZNF800,
ZNF823, ZNF827, ZNF83, ZNF839, ZNF91, ZNRF2, ZRANB1, ZRSR2, ZSCAN16, ZSCAN18, ZSCAN5A, ZXDB, ZYG11B, ZYX
